Organism: Homo sapiens
Source: KEA3, Cheng.PPI library
Content: binding partners compiled by Cheng and colleagues

Interacting proteins (5):
ELAVL1, ETF1, PABPC1, PAN2, SVIL

Kinase: PAN3 (poly(A) specific ribonuclease subunit PAN3)
